Organism: Caenorhabditis elegans
Source: Alliance of Genome Resources disease annotations
Evidence codes: IEA electronic annotation

Associated genes (1):
- abt-2 (ABC transporter domain-containing protein): implicated via orthology, IEA based on ABCA4 (Hsa), Abca4 (Mmu)

Disease: cone-rod dystrophy 3
A cone-rod dystrophy that has material basis in homozygous or compound heterozygous mutation in the ABCA4 gene on chromosome 1p22.
Identifier: DOID:0111013
Synonyms: CORD3
Parent terms: is a cone-rod dystrophy
